Organism: Homo sapiens
Source: Harmonizome dataset DisGeNET Gene-Phenotype Associations
Set type: phenotype
Association: gene-phenotype associations curated from genetic association studies
Measurement: genetic association by data aggregation from genome-wide association and other genetic association studies

Genes (12):
BTD, FLAD1, GATM, HLCS, KMT2B, MCCC1, MCCC2, MPC1, NADK2, PCCA, PCCB, SLC25A19

Gene list: Organic Aciduria
Link: https://www.disgenet.org/browser/0/1/0/C0241775
